# Hypereosinophilic syndrome

Organism: Homo sapiens
Source: Enrichr library Rare Diseases AutoRIF Gene Lists
Set type: genes associated with a disease
Resource: https://amp.pharm.mssm.edu/geneshot/

Genes (119):
- ABL1 (ABL proto-oncogene 1, non-receptor tyrosine kinase)
- ACE (angiotensin I converting enzyme)
- ACR (acrosin)
- AGA (aspartylglucosaminidase)
- AHR (aryl hydrocarbon receptor)
- AIP (AHR interacting HSP90 co-chaperone)
- ALOX5 (arachidonate 5-lipoxygenase)
- APCS (amyloid P component, serum)
- BAD (BCL2 associated agonist of cell death)
- BCR (BCR activator of RhoGEF and GTPase)
- BID (BH3 interacting domain death agonist)
- C3 (complement C3)
- C5 (complement C5)
- CA2 (carbonic anhydrase 2)
- CASP3 (caspase 3)
- CCL11 (C-C motif chemokine ligand 11)
- CCL17 (C-C motif chemokine ligand 17)
- CCL2 (C-C motif chemokine ligand 2)
- CCL22 (C-C motif chemokine ligand 22)
- CCL24 (C-C motif chemokine ligand 24)
- CCL26 (C-C motif chemokine ligand 26)
- CCL3 (C-C motif chemokine ligand 3)
- CCL4 (C-C motif chemokine ligand 4)
- CCL5 (C-C motif chemokine ligand 5)
- CCR1 (C-C motif chemokine receptor 1)
- CCR2 (C-C motif chemokine receptor 2)
- CCR3 (C-C motif chemokine receptor 3)
- CCR4 (C-C motif chemokine receptor 4)
- CCR5 (C-C motif chemokine receptor 5)
- CD14 (CD14 molecule)
- CD19 (CD19 molecule)
- CD1A (CD1a molecule)
- CD2 (CD2 molecule)
- CD28 (CD28 molecule)
- CD34 (CD34 molecule)
- CD4 (CD4 molecule)
- CD40 (CD40 molecule)
- CD44 (CD44 molecule (IN blood group))
- CD5 (CD5 molecule)
- CD52 (CD52 molecule)
- CD69 (CD69 molecule)
- CD80 (CD80 molecule)
- CD86 (CD86 molecule)
- CEACAM5 (CEA cell adhesion molecule 5)
- CEL (carboxyl ester lipase)
- CHIC2 (cysteine rich hydrophobic domain 2)
- CRP (C-reactive protein)
- CSF3R (colony stimulating factor 3 receptor)
- CXCL10 (C-X-C motif chemokine ligand 10)
- DLST (dihydrolipoamide S-succinyltransferase)
- EBP (EBP cholestenol delta-isomerase)
- EGFR (epidermal growth factor receptor)
- EPO (erythropoietin)
- EPX (eosinophil peroxidase)
- ETV6 (ETS variant transcription factor 6)
- F3 (coagulation factor III, tissue factor)
- FAS (Fas cell surface death receptor)
- FEV (FEV transcription factor, ETS family member)
- FGFR1 (fibroblast growth factor receptor 1)
- FIP1L1 (factor interacting with PAPOLA and CPSF1)
- FLT3 (fms related receptor tyrosine kinase 3)
- FOXP3 (forkhead box P3)
- GAN (gigaxonin)
- GATA2 (GATA binding protein 2)
- GATA3 (GATA binding protein 3)
- HP (haptoglobin)
- ICAM1 (intercellular adhesion molecule 1)
- IL10 (interleukin 10)
- IL13 (interleukin 13)
- IL17C (interleukin 17C)
- IL18 (interleukin 18)
- IL2 (interleukin 2)
- IL25 (interleukin 25)
- IL33 (interleukin 33)
- IL33R (interleukin 33 receptor)
- IL4 (interleukin 4)
- IL5 (interleukin 5)
- INS (insulin)
- ITCH (itchy E3 ubiquitin protein ligase)
- ITGA4 (integrin subunit alpha 4)
- JAK2 (Janus kinase 2)
- KIT (KIT proto-oncogene, receptor tyrosine kinase)
- KL (klotho)
- KY (kyphoscoliosis peptidase)
- LGALS9 (galectin 9)
- MAK (male germ cell associated kinase)
- MAL (mal, T cell differentiation protein (MAL blood group))
- MARCO (macrophage receptor with collagenous structure)
- MARS1 (methionyl-tRNA synthetase 1)
- MBP (myelin basic protein)
- MIP (major intrinsic protein of lens fiber)
- MPL (MPL proto-oncogene, thrombopoietin receptor)
- MPO (myeloperoxidase)
- MSC (musculin)
- MYD88 (MYD88 innate immune signal transduction adaptor)
- NOS2 (nitric oxide synthase 2)
- PCM1 (pericentriolar material 1)
- PDGFRA (platelet derived growth factor receptor alpha)
- PDGFRB (platelet derived growth factor receptor beta)
- PGD (phosphogluconate dehydrogenase)
- POLE (DNA polymerase epsilon, catalytic subunit)
- POMC (proopiomelanocortin)
- RAG2 (recombination activating 2)
- RELA (RELA proto-oncogene, NF-kB subunit)
- REN (renin)
- RHO (rhodopsin)
- SRC (SRC proto-oncogene, non-receptor tyrosine kinase)
- SRI (sorcin)
- STAT3 (signal transducer and activator of transcription 3)
- STAT6 (signal transducer and activator of transcription 6)
- TBX21 (T-box transcription factor 21)
- TET2 (tet methylcytosine dioxygenase 2)
- TG (thyroglobulin)
- TGFB1 (transforming growth factor beta 1)
- TLR2 (toll like receptor 2)
- TLR4 (toll like receptor 4)
- TNF (tumor necrosis factor)
- TSLP (thymic stromal lymphopoietin)
- WT1 (WT1 transcription factor)
